Organism: Xenopus tropicalis
Source: Alliance of Genome Resources disease annotations
Evidence codes: IEA electronic annotation

Associated genes (14):
- abcg2 (ATP binding cassette subfamily G member 2 (Junior blood group)): implicated via orthology, IEA based on ABCG2 (Hsa)
- aicda (activation-induced cytidine deaminase): marker via orthology, IEA based on AICDA (Hsa)
- bcl6 (BCL6, transcription repressor): implicated via orthology, IEA based on BCL6 (Hsa)
- brd2 (bromodomain containing 2): implicated via orthology, IEA based on BRD2 (Hsa)
- btk (Bruton tyrosine kinase): implicated via orthology, IEA based on BTK (Hsa)
- cd40 (CD40 molecule, TNF receptor superfamily member 5): implicated via orthology, IEA based on CD40 (Hsa)
- ezh2 (enhancer of zeste 2 polycomb repressive complex 2 subunit): implicated via orthology, IEA based on EZH2 (Hsa), Ezh2 (Mmu)
- il21r (interleukin 21 receptor): implicated via orthology, IEA based on IL21R (Hsa)
- lgals1 (lectin, galactoside-binding, soluble, 1, gene 1): marker via orthology, IEA based on Lgals1 (Rno)
- lgals1.2 (lectin, galactoside-binding, soluble, 1, gene 2): marker via orthology, IEA based on Lgals1 (Rno)
- lgals1.3 (lectin, galactoside-binding, soluble, 1, gene 3): marker via orthology, IEA based on Lgals1 (Rno)
- lgals1.4 (lectin, galactoside-binding, soluble, 1, gene 4): marker via orthology, IEA based on Lgals1 (Rno)
- nfatc2 (nuclear factor of activated T cells 2): implicated via orthology, IEA based on NFATC2 (Hsa)
- sdc1 (syndecan 1): marker via orthology, IEA based on SDC1 (Hsa)

Further genes annotated to more specific terms (182):
abl1, ace, akr1c2, akr1c3, akr1c4, alb, apoe, atp6v1b1, atp6v1b2, azgp1 (provisional), b2m, bcl10, bcl11a, bcl2, bcl2l10, bcl2l2, birc2, calr, card11, cbl, cbx7, ccdc50, ccn1, ccnd1, ccnd2,
cd22, cd40lg, cd79b, cd86, cdkn2b, cfh, cfhr5, ctla4, cxcr4, cyp1a1, cyp3a4, cyp3a4.2, cyp3a5, dicer1, dis3, dkc1, dsg2, eng, ephx1, ercc1, ercc2, exosc2, f13a1, f3, fas,
faslg, fcgr1, fcrla, fcrlb, fgg, flt3, fto, gpx1, gpx3, gstm1, gstt1, hk1, ifng, igf2r, ikzf1, il10, il1b, il4r, il6, irf4, irf8, kdsr, kras, lig4, LOC100486598,
LOC100487054, LOC100487846, LOC100490385, LOC100490728, LOC100494106, LOC100494132, LOC100494460, LOC100494522, LOC100494743, LOC100494903, LOC100495359, LOC100495518, LOC100497496, LOC100497748, LOC100497957, LOC101730710, LOC101731511, LOC101733893, LOC105946059, LOC105946938, LOC105948365, LOC116406435, LOC116406858, LOC116406860, LOC116409681,
LOC116410450, LOC734139, maf, malt1, met, mhc1-uaa, mhc1-uba1.2, mhc1-uba12, mhc1-uba13, mhc1-uba13.2, mhc1-uba13.3, mhc1-uba13.4, mhc1-uba14, mhc1-uba15, mhc1-uba16, mhc1-uba16.2, mhc1-uba16.3, mhc1-uba2.2, mhc1-uba4, mhc1-uba5, mhc1-uba6, mhc1-uba7.2, mhc1-uba7.3, mhc1-uba7.4, mhc1-uba7.5,
mhc1-uba7.6, mhc1-uca, mhc1-uda, mhc2-daa, mhc2-dab, mki67, mr1l, ms4a1, mthfr, mtr, mtrr, myb, myc, myd88, nefh, nfkbia, nono, notch2, nox1, nqo1, nras, pecam1, pon2, prdm1, ranbp2,
rarres1, rbp1, robo1, rragc, rragd, smurf2, sod2, sparc, stat5b, svep1l, tert, tgfb1, thbd, tnf, tnfrsf10b, tnfrsf17, tnfsf13, tp53, tyms, vegfa, vegfb, vma21, XB5769266, XB5895996, XB5960289,
xdh, xpo5, xpo5.2, xrcc1, xrcc3, xrcc4, xrcc5

Disease: B-cell lymphoma
A non-Hodgkin lymphoma that has material basis in B cells.
Identifier: DOID:707
Synonyms: B-cell lymphocytic neoplasm; B-cell lymphomas; B-Cell Non-Hodgkin Lymphoma, Somatic; B-cell non-Hodgkins lymphoma
Parent terms: is a non-Hodgkin lymphoma; is a leukocyte disease
Child terms with annotated genes: mantle cell lymphoma (6); marginal zone lymphoma (7); follicular lymphoma (12); lymphoplasmacytic lymphoma (8); B-lymphoblastic leukemia/lymphoma (59); large B-cell lymphoma (31); mature B-cell neoplasm (135)
